# gga-miR-12221-3p

Organism: Gallus gallus
Source: miRDB v6.0
Method: targets predicted by MirTarget, scored from 50 to 100; a score above 80 is most likely real

Predicted targets, score 80 to 90 (7):
- TMSB4X (thymosin beta 4X)
- PRCC (papillary renal cell carcinoma (translocation-associated))
- LMBRD1 (LMBR1 domain containing 1)
- RAD54L2 (RAD54-like 2 (S. cerevisiae))
- IRAK4 (interleukin 1 receptor associated kinase 4)
- ECHDC1 (ethylmalonyl-CoA decarboxylase 1)
- LRP1B (LDL receptor related protein 1B)

Predicted targets, score 90 to 100 (1):
- TMIE (transmembrane inner ear)
